Disease: IgA vasculitis
Species: Saccharomyces cerevisiae S288C
Database: Alliance of Genome Resources disease annotations
Description: A hypersensitivity vasculitis that is characterized by purpura (purplish plaques), arthralgia, gastrointestinal upset, and/or glomerulonephritis, and may be related to increased immune response following an infection.
Identifier: DOID:11123
Synonyms: allergic purpura; Anaphylactoid Purpura; autoimmune purpura; Hemorrhagic Vasculitis; Henoch Purpura; Henoch-Schoenlein purpura
Parent terms: is a purpura; is a vascular hemostatic disease; is a hypersensitivity vasculitis
Evidence codes: IEA electronic annotation

Associated genes (1):
- HMX1 (Hmx1p): marker via orthology, IEA based on HMOX1 (Hsa)
